# ADEFOVIR DIPIVOXIL

Organism: Homo sapiens
Source: DGIdb

Targets (9):
- ABCC4 (ATP binding cassette subfamily C member 4 (PEL blood group)): PharmGKB
- AK2 (adenylate kinase 2): PharmGKB
- AK4 (adenylate kinase 4): PharmGKB
- EHMT2 (euchromatic histone lysine methyltransferase 2): DTC
- NFE2L2 (NFE2 like bZIP transcription factor 2): DTC
- NME1 (NME/NM23 nucleoside diphosphate kinase 1): PharmGKB
- NME2 (NME/NM23 nucleoside diphosphate kinase 2): PharmGKB
- OCA2 (OCA2 melanosomal transmembrane protein): inhibitor; ChEMBL
- SLC26A8 (solute carrier family 26 member 8): PharmGKB
